Organism: Homo sapiens
Source: miEAA, miRTarBase mature

microRNAs (27):
- hsa-miR-489-3p
- hsa-miR-497-5p
- hsa-miR-99a-5p
- hsa-miR-6878-3p
- hsa-miR-409-3p
- hsa-miR-30d-3p
- hsa-miR-214-3p
- hsa-miR-33a-3p
- hsa-miR-335-3p
- hsa-miR-129-5p
- hsa-miR-16-5p
- hsa-miR-10a-5p
- hsa-miR-329-5p
- hsa-miR-30a-3p
- hsa-miR-6735-3p
- hsa-miR-759
- hsa-miR-761
- hsa-miR-424-5p
- hsa-miR-3942-3p
- hsa-miR-15a-5p
- hsa-miR-6838-5p
- hsa-miR-195-5p
- hsa-miR-15b-5p
- hsa-miR-4761-5p
- hsa-miR-3619-5p
- hsa-miR-30e-3p
- hsa-miR-6792-5p

microRNA set: GNAL
